# COL1A2-AS1 (COL1A2 antisense RNA 1)

Organism: Homo sapiens
Source: LncTarD

Positively regulated targets (1):
- SMAD7 (SMAD family member 7): Hypertrophic scar, ceRNA(miR-21), cell proliferation(-); PMID 29117538

Negatively regulated targets (1):
- MIR21 (microRNA 21): Hypertrophic scar, sponge, cell proliferation(-); PMID 29117538
